microRNA set: negative regulation of apoptotic process (GO:0043066) (part 1 of 2)
Species: Homo sapiens
Database: miEAA, GO Annotations indirect mature

microRNAs (2258):
hsa-miR-6815-5p, hsa-miR-6715b-3p, hsa-miR-4719, hsa-miR-617, hsa-miR-451a, hsa-miR-4306, hsa-miR-620, hsa-miR-4472, hsa-miR-4796-3p, hsa-miR-676-5p, hsa-miR-4266, hsa-miR-1243, hsa-miR-4758-5p, hsa-miR-4278, hsa-miR-8076, hsa-miR-3976, hsa-miR-520g-5p, hsa-miR-216a-5p, hsa-miR-6500-3p, hsa-miR-4690-3p, hsa-miR-1248, hsa-miR-1278, hsa-miR-653-5p, hsa-miR-4530, hsa-miR-759,
hsa-miR-151a-3p, hsa-miR-367-5p, hsa-miR-193a-3p, hsa-miR-3617-5p, hsa-miR-4259, hsa-miR-548az-3p, hsa-miR-3646, hsa-miR-4778-5p, hsa-miR-4470, hsa-miR-3614-3p, hsa-miR-4504, hsa-miR-548e-3p, hsa-miR-19b-1-5p, hsa-miR-4491, hsa-miR-4313, hsa-miR-574-3p, hsa-miR-6810-5p, hsa-miR-6729-5p, hsa-miR-6892-3p, hsa-miR-659-3p, hsa-miR-1253, hsa-miR-3161, hsa-miR-3934-3p, hsa-miR-6715b-5p, hsa-miR-7975,
hsa-miR-7107-3p, hsa-miR-3907, hsa-miR-6890-3p, hsa-miR-1247-5p, hsa-miR-4297, hsa-miR-548at-3p, hsa-miR-4524a-5p, hsa-miR-369-3p, hsa-miR-345-3p, hsa-miR-148b-3p, hsa-miR-3925-5p, hsa-miR-548x-5p, hsa-miR-370-3p, hsa-miR-323b-5p, hsa-miR-4721, hsa-miR-933, hsa-miR-4766-5p, hsa-miR-19a-3p, hsa-miR-551b-3p, hsa-miR-486-5p, hsa-miR-324-3p, hsa-miR-450b-3p, hsa-miR-570-3p, hsa-miR-7855-5p, hsa-miR-6889-5p,
hsa-miR-33b-3p, hsa-miR-890, hsa-miR-3977, hsa-miR-6804-3p, hsa-miR-7159-3p, hsa-miR-197-5p, hsa-miR-602, hsa-miR-802, hsa-miR-1292-3p, hsa-miR-219a-2-3p, hsa-miR-7-2-3p, hsa-miR-5692b, hsa-miR-520a-3p, hsa-miR-1825, hsa-miR-23c, hsa-miR-6782-5p, hsa-miR-3689a-3p, hsa-miR-27b-3p, hsa-miR-4712-3p, hsa-miR-127-3p, hsa-miR-7976, hsa-miR-4267, hsa-miR-548at-5p, hsa-miR-323a-3p, hsa-miR-629-3p,
hsa-miR-548ap-3p, hsa-miR-6799-3p, hsa-miR-4693-5p, hsa-miR-5680, hsa-miR-623, hsa-miR-4789-3p, hsa-miR-302c-5p, hsa-miR-4694-3p, hsa-miR-222-5p, hsa-miR-6852-5p, hsa-miR-4762-3p, hsa-miR-3938, hsa-miR-4526, hsa-miR-7151-5p, hsa-miR-19b-3p, hsa-miR-520c-5p, hsa-miR-659-5p, hsa-miR-610, hsa-miR-7154-5p, hsa-miR-642b-5p, hsa-miR-194-3p, hsa-miR-4299, hsa-miR-3173-3p, hsa-miR-6801-3p, hsa-miR-501-5p,
hsa-miR-125b-2-3p, hsa-miR-515-5p, hsa-miR-3677-3p, hsa-miR-6789-5p, hsa-miR-6884-3p, hsa-miR-26b-3p, hsa-miR-221-5p, hsa-miR-122b-5p, hsa-miR-135a-5p, hsa-miR-532-3p, hsa-miR-490-3p, hsa-miR-943, hsa-miR-504-3p, hsa-miR-6806-5p, hsa-miR-3908, hsa-miR-19a-5p, hsa-miR-3662, hsa-miR-4701-5p, hsa-miR-550b-2-5p, hsa-miR-2682-5p, hsa-miR-6792-3p, hsa-miR-3664-3p, hsa-miR-3649, hsa-miR-302c-3p, hsa-miR-3605-5p,
hsa-miR-4763-5p, hsa-miR-7161-5p, hsa-miR-6760-5p, hsa-miR-6795-5p, hsa-miR-4256, hsa-miR-6770-3p, hsa-miR-500b-3p, hsa-miR-296-5p, hsa-miR-6820-3p, hsa-miR-3183, hsa-miR-4318, hsa-miR-3617-3p, hsa-miR-6080, hsa-miR-7845-5p, hsa-miR-6085, hsa-miR-935, hsa-miR-6751-3p, hsa-miR-1251-3p, hsa-miR-3942-5p, hsa-miR-6788-3p, hsa-miR-4653-5p, hsa-miR-4440, hsa-miR-30a-5p, hsa-miR-544a, hsa-miR-3660,
hsa-miR-4497, hsa-miR-4676-3p, hsa-miR-3187-5p, hsa-miR-514b-5p, hsa-miR-6822-5p, hsa-miR-3937, hsa-miR-6836-5p, hsa-miR-516a-3p, hsa-miR-3149, hsa-miR-4274, hsa-miR-17-5p, hsa-miR-6772-5p, hsa-miR-567, hsa-miR-5009-5p, hsa-miR-1197, hsa-miR-499a-3p, hsa-miR-4482-5p, hsa-miR-93-3p, hsa-miR-2115-3p, hsa-miR-4651, hsa-miR-573, hsa-miR-4261, hsa-miR-342-5p, hsa-miR-6796-5p, hsa-miR-4659a-3p,
hsa-miR-769-3p, hsa-miR-130b-5p, hsa-miR-5093, hsa-miR-6766-5p, hsa-miR-4769-5p, hsa-miR-92a-1-5p, hsa-miR-1470, hsa-miR-6742-5p, hsa-miR-4525, hsa-miR-30b-3p, hsa-miR-3184-3p, hsa-miR-8058, hsa-miR-4697-3p, hsa-miR-6512-5p, hsa-miR-622, hsa-miR-580-3p, hsa-miR-519c-5p, hsa-miR-6827-5p, hsa-miR-3117-5p, hsa-miR-302a-5p, hsa-miR-4265, hsa-miR-6727-5p, hsa-miR-5698, hsa-miR-548av-5p, hsa-miR-376b-3p,
hsa-miR-8078, hsa-miR-335-3p, hsa-miR-296-3p, hsa-miR-4300, hsa-miR-503-3p, hsa-miR-6126, hsa-miR-1469, hsa-miR-3606-3p, hsa-miR-3671, hsa-miR-518a-3p, hsa-miR-6762-3p, hsa-miR-205-3p, hsa-miR-3141, hsa-miR-4328, hsa-miR-4723-5p, hsa-miR-3689f, hsa-miR-6779-5p, hsa-miR-4683, hsa-miR-3666, hsa-miR-5582-5p, hsa-miR-6857-3p, hsa-miR-4650-5p, hsa-miR-1236-3p, hsa-miR-1245a, hsa-miR-3121-3p,
hsa-miR-580-5p, hsa-miR-513c-3p, hsa-miR-6865-3p, hsa-miR-548ab, hsa-miR-4292, hsa-miR-4326, hsa-miR-892c-5p, hsa-miR-4311, hsa-miR-3187-3p, hsa-miR-7843-5p, hsa-miR-4469, hsa-miR-3934-5p, hsa-miR-185-5p, hsa-miR-516a-5p, hsa-let-7g-5p, hsa-miR-27a-5p, hsa-miR-4732-5p, hsa-miR-4477b, hsa-miR-4649-3p, hsa-miR-4677-3p, hsa-miR-1297, hsa-miR-3927-5p, hsa-miR-3922-3p, hsa-miR-6879-3p, hsa-miR-4445-3p,
hsa-miR-4427, hsa-miR-1276, hsa-miR-6772-3p, hsa-miR-4674, hsa-miR-29b-1-5p, hsa-miR-6883-5p, hsa-miR-548ay-5p, hsa-miR-3137, hsa-miR-3925-3p, hsa-miR-4737, hsa-miR-499b-5p, hsa-miR-4726-3p, hsa-miR-145-3p, hsa-miR-6508-5p, hsa-miR-6778-5p, hsa-miR-103a-3p, hsa-miR-555, hsa-miR-1244, hsa-miR-4441, hsa-miR-639, hsa-miR-378g, hsa-miR-660-3p, hsa-miR-4738-3p, hsa-miR-483-5p, hsa-miR-656-5p,
hsa-miR-548an, hsa-miR-559, hsa-miR-4668-3p, hsa-miR-1293, hsa-miR-6861-3p, hsa-miR-5583-5p, hsa-miR-6776-5p, hsa-miR-6891-5p, hsa-miR-7977, hsa-miR-4520-2-3p, hsa-miR-4301, hsa-miR-4522, hsa-miR-4481, hsa-miR-3124-3p, hsa-miR-18b-5p, hsa-miR-5003-5p, hsa-miR-7158-3p, hsa-miR-4457, hsa-miR-4269, hsa-miR-186-5p, hsa-miR-769-5p, hsa-miR-505-5p, hsa-miR-3119, hsa-miR-4673, hsa-miR-4434,
hsa-miR-493-3p, hsa-miR-1181, hsa-miR-151a-5p, hsa-miR-1301-5p, hsa-miR-608, hsa-miR-6738-5p, hsa-miR-148a-5p, hsa-miR-655-5p, hsa-miR-6507-3p, hsa-miR-193b-5p, hsa-miR-196b-3p, hsa-miR-6882-3p, hsa-miR-3189-5p, hsa-miR-4507, hsa-miR-4432, hsa-miR-23b-3p, hsa-miR-6757-5p, hsa-miR-3130-3p, hsa-miR-519b-3p, hsa-miR-6768-5p, hsa-miR-873-5p, hsa-miR-1306-5p, hsa-miR-6871-5p, hsa-miR-198, hsa-miR-412-3p,
hsa-miR-5187-3p, hsa-miR-511-5p, hsa-miR-7850-5p, hsa-miR-7152-5p, hsa-miR-6499-5p, hsa-miR-6769b-3p, hsa-miR-34a-5p, hsa-let-7g-3p, hsa-miR-484, hsa-miR-6069, hsa-miR-1288-5p, hsa-miR-2116-3p, hsa-miR-4315, hsa-miR-4717-5p, hsa-miR-379-3p, hsa-miR-636, hsa-miR-4477a, hsa-miR-4648, hsa-miR-29c-3p, hsa-miR-6874-5p, hsa-miR-365b-5p, hsa-miR-658, hsa-miR-548t-3p, hsa-miR-3190-5p, hsa-miR-1471,
hsa-miR-1269b, hsa-miR-3680-3p, hsa-miR-1321, hsa-miR-6841-3p, hsa-miR-302d-3p, hsa-miR-20a-3p, hsa-miR-449a, hsa-miR-133b, hsa-miR-626, hsa-miR-8060, hsa-miR-6870-3p, hsa-miR-503-5p, hsa-miR-337-3p, hsa-miR-6754-5p, hsa-miR-106b-5p, hsa-miR-5579-5p, hsa-miR-2053, hsa-miR-7854-3p, hsa-miR-6860, hsa-miR-6838-5p, hsa-miR-4747-5p, hsa-miR-200c-3p, hsa-miR-28-5p, hsa-miR-6853-3p, hsa-miR-125a-5p,
hsa-miR-5087, hsa-miR-6777-3p, hsa-miR-520b-3p, hsa-miR-4509, hsa-miR-6868-3p, hsa-miR-3606-5p, hsa-miR-210-5p, hsa-miR-548b-3p, hsa-miR-485-3p, hsa-miR-548d-3p, hsa-miR-922, hsa-miR-525-3p, hsa-miR-8061, hsa-miR-1296-3p, hsa-miR-598-5p, hsa-miR-708-5p, hsa-miR-19b-2-5p, hsa-miR-577, hsa-miR-365a-5p, hsa-miR-27a-3p, hsa-miR-638, hsa-miR-4797-3p, hsa-miR-6511b-3p, hsa-miR-4690-5p, hsa-miR-663a,
hsa-miR-1206, hsa-miR-32-5p, hsa-miR-619-5p, hsa-miR-345-5p, hsa-miR-155-5p, hsa-miR-6845-5p, hsa-miR-3162-3p, hsa-miR-218-5p, hsa-miR-7151-3p, hsa-miR-487b-3p, hsa-miR-1322, hsa-miR-18a-5p, hsa-miR-761, hsa-miR-425-5p, hsa-miR-320a-3p, hsa-miR-5195-3p, hsa-miR-4778-3p, hsa-miR-6780b-5p, hsa-miR-7106-5p, hsa-miR-365b-3p, hsa-miR-6735-3p, hsa-miR-1246, hsa-miR-6776-3p, hsa-miR-590-3p, hsa-miR-8082,
hsa-miR-6849-3p, hsa-miR-200a-3p, hsa-miR-605-3p, hsa-miR-4536-5p, hsa-miR-365a-3p, hsa-miR-509-3-5p, hsa-miR-3179, hsa-miR-513c-5p, hsa-miR-4743-3p, hsa-miR-3675-3p, hsa-miR-1227-5p, hsa-miR-216b-5p, hsa-miR-6721-5p, hsa-miR-7846-3p, hsa-miR-3613-3p, hsa-miR-302d-5p, hsa-miR-548ah-5p, hsa-miR-1279, hsa-miR-200a-5p, hsa-miR-654-3p, hsa-miR-3121-5p, hsa-miR-135b-5p, hsa-miR-4765, hsa-miR-624-3p, hsa-miR-556-5p,
hsa-miR-330-3p, hsa-miR-5008-5p, hsa-miR-518c-3p, hsa-miR-7110-5p, hsa-miR-574-5p, hsa-miR-4252, hsa-miR-6835-3p, hsa-miR-6090, hsa-miR-6781-3p, hsa-miR-586, hsa-miR-494-3p, hsa-miR-6800-3p, hsa-miR-6875-5p, hsa-miR-603, hsa-miR-6856-5p, hsa-miR-221-3p, hsa-miR-4658, hsa-miR-6780b-3p, hsa-miR-1295b-3p, hsa-miR-4781-5p, hsa-miR-5584-3p, hsa-miR-1249-5p, hsa-miR-4672, hsa-miR-517c-3p, hsa-miR-374a-5p,
hsa-miR-5100, hsa-miR-190b-5p, hsa-miR-642a-5p, hsa-miR-3960, hsa-miR-450a-1-3p, hsa-miR-548i, hsa-miR-7-5p, hsa-miR-498-5p, hsa-miR-185-3p, hsa-miR-376c-3p, hsa-miR-6847-3p, hsa-miR-3659, hsa-miR-3609, hsa-miR-6801-5p, hsa-miR-4777-3p, hsa-miR-4716-3p, hsa-miR-656-3p, hsa-miR-519b-5p, hsa-miR-6837-3p, hsa-miR-2278, hsa-miR-4433b-5p, hsa-miR-9-5p, hsa-miR-215-3p, hsa-miR-25-5p, hsa-miR-4684-5p,
hsa-miR-4502, hsa-miR-6769a-3p, hsa-miR-4694-5p, hsa-miR-331-5p, hsa-miR-325, hsa-miR-203b-3p, hsa-miR-668-3p, hsa-miR-708-3p, hsa-miR-4771, hsa-miR-8067, hsa-miR-3913-3p, hsa-miR-10a-5p, hsa-miR-6861-5p, hsa-miR-604, hsa-miR-548ad-5p, hsa-miR-367-3p, hsa-miR-5010-5p, hsa-miR-4652-5p, hsa-miR-146b-3p, hsa-miR-1207-5p, hsa-miR-449b-3p, hsa-miR-6790-5p, hsa-miR-4272, hsa-miR-653-3p, hsa-miR-3160-5p,
hsa-miR-6755-3p, hsa-miR-648, hsa-miR-4685-5p, hsa-miR-374c-3p, hsa-miR-4740-3p, hsa-miR-562, hsa-miR-181b-3p, hsa-miR-4761-5p, hsa-miR-554, hsa-miR-6846-3p, hsa-miR-8068, hsa-miR-548ak, hsa-miR-4290, hsa-miR-1236-5p, hsa-miR-5681b, hsa-miR-6885-3p, hsa-miR-4774-5p, hsa-miR-378c, hsa-miR-6124, hsa-miR-3668, hsa-miR-4786-5p, hsa-miR-6510-5p, hsa-miR-6811-3p, hsa-miR-196a-5p, hsa-miR-2392,
hsa-miR-2355-5p, hsa-miR-448, hsa-miR-513b-3p, hsa-miR-4528, hsa-miR-4709-3p, hsa-miR-4273, hsa-miR-8075, hsa-miR-6858-5p, hsa-miR-4638-5p, hsa-miR-372-3p, hsa-miR-106a-5p, hsa-miR-6744-5p, hsa-miR-214-3p, hsa-miR-6859-3p, hsa-miR-5690, hsa-miR-4726-5p, hsa-miR-7152-3p, hsa-miR-4483, hsa-miR-20b-5p, hsa-miR-4255, hsa-miR-495-5p, hsa-miR-96-3p, hsa-miR-3935, hsa-miR-3973, hsa-miR-6507-5p,
hsa-miR-3152-5p, hsa-miR-6760-3p, hsa-miR-5684, hsa-miR-4276, hsa-miR-4776-5p, hsa-miR-4750-3p, hsa-miR-4637, hsa-miR-1292-5p, hsa-miR-6785-5p, hsa-miR-133a-5p, hsa-miR-3192-3p, hsa-miR-3190-3p, hsa-miR-98-5p, hsa-miR-548aa, hsa-miR-6865-5p, hsa-miR-4731-5p, hsa-miR-6747-5p, hsa-miR-524-3p, hsa-miR-6724-5p, hsa-miR-4670-5p, hsa-miR-6720-3p, hsa-miR-3678-5p, hsa-miR-4521, hsa-miR-3123, hsa-miR-5004-3p,
hsa-miR-3912-5p, hsa-miR-197-3p, hsa-miR-140-5p, hsa-miR-3064-3p, hsa-miR-21-3p, hsa-miR-548ar-3p, hsa-miR-1266-3p, hsa-miR-376a-3p, hsa-miR-6810-3p, hsa-miR-7978, hsa-miR-6084, hsa-miR-4262, hsa-miR-6839-5p, hsa-miR-7106-3p, hsa-miR-514a-3p, hsa-miR-34a-3p, hsa-miR-557, hsa-miR-3126-3p, hsa-miR-3074-3p, hsa-miR-30b-5p, hsa-miR-192-3p, hsa-miR-1914-3p, hsa-miR-4753-5p, hsa-miR-30e-5p, hsa-miR-1911-5p,
hsa-miR-2114-5p, hsa-miR-129-1-3p, hsa-miR-183-3p, hsa-miR-4508, hsa-miR-548aw, hsa-miR-2110, hsa-miR-4802-3p, hsa-miR-299-5p, hsa-miR-3180-5p, hsa-miR-514b-3p, hsa-miR-194-5p, hsa-miR-3138, hsa-miR-1238-3p, hsa-miR-588, hsa-miR-548v, hsa-miR-4281, hsa-miR-4539, hsa-miR-4421, hsa-miR-6752-5p, hsa-miR-6515-5p, hsa-miR-199b-5p, hsa-miR-1199-5p, hsa-miR-3689d, hsa-miR-329-5p, hsa-miR-4742-3p,
hsa-miR-520f-3p, hsa-miR-4455, hsa-miR-4665-3p, hsa-miR-4420, hsa-miR-548c-5p, hsa-miR-4446-3p, hsa-miR-433-3p, hsa-miR-382-3p, hsa-miR-3134, hsa-miR-4642, hsa-miR-548au-5p, hsa-miR-187-5p, hsa-miR-15a-5p, hsa-miR-382-5p, hsa-miR-300, hsa-miR-1-3p, hsa-miR-211-5p, hsa-miR-6788-5p, hsa-miR-4643, hsa-miR-6814-5p, hsa-miR-373-3p, hsa-miR-424-5p, hsa-miR-433-5p, hsa-miR-591, hsa-miR-450a-2-3p,
hsa-miR-576-3p, hsa-miR-6821-3p, hsa-miR-4660, hsa-miR-6731-5p, hsa-miR-3940-5p, hsa-miR-4716-5p, hsa-miR-25-3p, hsa-miR-199a-3p, hsa-miR-519d-3p, hsa-miR-1908-3p, hsa-miR-24-3p, hsa-miR-181d-5p, hsa-miR-6729-3p, hsa-miR-4433b-3p, hsa-miR-4652-3p, hsa-miR-920, hsa-miR-212-5p, hsa-miR-190a-5p, hsa-miR-4448, hsa-miR-6720-5p, hsa-miR-5196-5p, hsa-miR-6856-3p, hsa-miR-3614-5p, hsa-miR-6781-5p, hsa-miR-1226-3p,
hsa-miR-6758-5p, hsa-miR-3129-5p, hsa-miR-4692, hsa-miR-7110-3p, hsa-miR-4263, hsa-miR-519e-3p, hsa-miR-4678, hsa-miR-4635, hsa-miR-6823-3p, hsa-miR-452-5p, hsa-miR-8079, hsa-miR-548l, hsa-miR-146a-3p, hsa-miR-4720-3p, hsa-miR-29b-3p, hsa-miR-297, hsa-miR-500b-5p, hsa-miR-598-3p, hsa-miR-124-5p, hsa-miR-6081, hsa-miR-3943, hsa-miR-1264, hsa-miR-4773, hsa-miR-2276-5p, hsa-miR-3130-5p,
hsa-miR-7974, hsa-miR-1233-3p, hsa-miR-3918, hsa-miR-1273h-3p, hsa-miR-542-3p, hsa-miR-584-5p, hsa-miR-6128, hsa-miR-6820-5p, hsa-miR-5584-5p, hsa-miR-2681-3p, hsa-miR-1260b, hsa-miR-4251, hsa-miR-3616-5p, hsa-miR-340-5p, hsa-miR-6792-5p, hsa-miR-6839-3p, hsa-miR-4303, hsa-miR-548n, hsa-miR-4280, hsa-miR-4456, hsa-miR-181a-3p, hsa-miR-5585-5p, hsa-miR-519c-3p, hsa-miR-4460, hsa-miR-1203,
hsa-miR-5011-5p, hsa-miR-429, hsa-miR-6873-5p, hsa-miR-6832-3p, hsa-miR-607, hsa-miR-6809-5p, hsa-miR-138-1-3p, hsa-miR-7852-3p, hsa-miR-875-3p, hsa-miR-497-3p, hsa-miR-3173-5p, hsa-miR-4704-3p, hsa-miR-92b-5p, hsa-miR-887-5p, hsa-miR-1225-3p, hsa-miR-378a-3p, hsa-miR-548ah-3p, hsa-miR-6780a-5p, hsa-miR-4487, hsa-miR-520d-3p, hsa-miR-4671-5p, hsa-miR-548aq-3p, hsa-miR-3129-3p, hsa-miR-6870-5p, hsa-miR-126-5p,
hsa-miR-338-5p, hsa-miR-143-3p, hsa-miR-6871-3p, hsa-miR-6893-3p, hsa-miR-4787-5p, hsa-miR-18a-3p, hsa-miR-4467, hsa-miR-3663-5p, hsa-miR-548g-5p, hsa-miR-3127-5p, hsa-miR-6872-3p, hsa-miR-301a-3p, hsa-miR-6509-5p, hsa-miR-3940-3p, hsa-miR-4722-5p, hsa-miR-548x-3p, hsa-miR-888-5p, hsa-miR-4484, hsa-miR-489-3p, hsa-miR-5002-3p, hsa-miR-4279, hsa-miR-7161-3p, hsa-miR-548h-5p, hsa-miR-3928-5p, hsa-miR-7162-5p,
hsa-miR-548am-3p, hsa-miR-6805-3p, hsa-miR-4713-5p, hsa-miR-377-5p, hsa-miR-7703, hsa-miR-326, hsa-miR-361-3p, hsa-miR-651-5p, hsa-let-7f-5p, hsa-miR-8063, hsa-miR-563, hsa-miR-425-3p, hsa-miR-6130, hsa-miR-8052, hsa-miR-6878-3p, hsa-miR-516b-3p, hsa-miR-7153-3p, hsa-miR-3928-3p, hsa-miR-6125, hsa-miR-383-5p, hsa-miR-142-3p, hsa-miR-6737-5p, hsa-miR-4645-3p, hsa-miR-3064-5p, hsa-miR-423-5p,
hsa-miR-936, hsa-miR-6779-3p, hsa-miR-7704, hsa-miR-6799-5p, hsa-miR-6088, hsa-miR-2117, hsa-miR-6500-5p, hsa-miR-4748, hsa-miR-3197, hsa-miR-5687, hsa-miR-3665, hsa-miR-6798-5p, hsa-miR-520e-3p, hsa-miR-374b-5p, hsa-miR-1199-3p, hsa-miR-4764-3p, hsa-miR-6895-5p, hsa-miR-4783-5p, hsa-miR-299-3p, hsa-miR-641, hsa-miR-3125, hsa-miR-6735-5p, hsa-miR-4722-3p, hsa-miR-1262, hsa-miR-548f-3p,
hsa-miR-5580-5p, hsa-miR-652-5p, hsa-miR-1231, hsa-miR-142-5p, hsa-miR-361-5p, hsa-miR-4693-3p, hsa-miR-593-3p, hsa-miR-582-3p, hsa-miR-6802-3p, hsa-miR-335-5p, hsa-miR-3529-5p, hsa-miR-1260a, hsa-miR-7112-3p, hsa-miR-3199, hsa-miR-4784, hsa-miR-5703, hsa-miR-3165, hsa-miR-196a-3p, hsa-miR-7108-5p, hsa-miR-5702, hsa-miR-4664-5p, hsa-miR-548u, hsa-miR-3686, hsa-miR-1183, hsa-miR-1255a,
hsa-miR-6828-3p, hsa-miR-940, hsa-miR-6794-3p, hsa-miR-3681-5p, hsa-miR-6805-5p, hsa-miR-487a-3p, hsa-miR-4529-3p, hsa-miR-1229-3p, hsa-miR-6089, hsa-miR-4768-3p, hsa-miR-4436b-5p, hsa-miR-6758-3p, hsa-miR-874-3p, hsa-miR-6755-5p, hsa-miR-1296-5p, hsa-miR-5196-3p, hsa-miR-3196, hsa-miR-4418, hsa-miR-4500, hsa-miR-4667-3p, hsa-miR-1237-3p, hsa-miR-208b-3p, hsa-miR-548ag, hsa-miR-380-3p, hsa-miR-8083,
hsa-miR-4662a-5p, hsa-miR-129-5p, hsa-miR-3685, hsa-miR-4668-5p, hsa-miR-4478, hsa-miR-1252-5p, hsa-miR-302e, hsa-miR-3622b-5p, hsa-miR-6083, hsa-miR-23b-5p, hsa-miR-6751-5p, hsa-miR-1245b-3p, hsa-miR-219a-5p, hsa-miR-6778-3p, hsa-miR-4464, hsa-miR-4655-5p, hsa-miR-4482-3p, hsa-miR-1202, hsa-miR-99a-3p, hsa-miR-6082, hsa-miR-6502-3p, hsa-miR-873-3p, hsa-miR-4705, hsa-miR-4790-5p, hsa-miR-518f-3p,
hsa-miR-6086, hsa-miR-6736-3p, hsa-miR-4485-5p, hsa-miR-575, hsa-miR-4725-3p, hsa-miR-4714-5p, hsa-miR-4703-5p, hsa-miR-4794, hsa-miR-6070, hsa-miR-5088-3p, hsa-miR-548av-3p, hsa-miR-6787-5p, hsa-miR-643, hsa-miR-1294, hsa-miR-581, hsa-miR-4666b, hsa-miR-3148, hsa-miR-3065-3p, hsa-miR-383-3p, hsa-miR-92b-3p, hsa-miR-4685-3p, hsa-miR-6726-5p, hsa-miR-6740-3p, hsa-miR-98-3p, hsa-miR-627-3p,
hsa-miR-6771-5p, hsa-miR-4451, hsa-miR-7113-3p, hsa-miR-1908-5p, hsa-miR-3151-3p, hsa-miR-4653-3p, hsa-miR-548bb-5p, hsa-miR-4766-3p, hsa-miR-128-2-5p, hsa-miR-4515, hsa-miR-5197-5p, hsa-miR-3175, hsa-miR-1301-3p, hsa-miR-3689a-5p, hsa-miR-770-5p, hsa-miR-4633-3p, hsa-miR-4426, hsa-miR-3690, hsa-miR-101-5p, hsa-miR-34c-5p, hsa-miR-378i, hsa-miR-1269a, hsa-miR-103a-2-5p, hsa-miR-129-2-3p, hsa-miR-6807-5p,
hsa-miR-93-5p, hsa-miR-8080, hsa-miR-548a-3p, hsa-miR-762, hsa-miR-4711-3p, hsa-miR-532-5p, hsa-miR-4756-5p, hsa-miR-4684-3p, hsa-miR-3136-5p, hsa-miR-4647, hsa-miR-1289, hsa-miR-421, hsa-miR-670-5p, hsa-miR-5583-3p, hsa-miR-4731-3p, hsa-miR-1180-5p, hsa-miR-4779, hsa-miR-3139, hsa-miR-4729, hsa-miR-432-3p, hsa-miR-6733-3p, hsa-miR-4770, hsa-miR-4423-5p, hsa-miR-6830-3p, hsa-miR-4659a-5p,
hsa-miR-877-5p, hsa-miR-450b-5p, hsa-miR-7150, hsa-miR-3167, hsa-miR-4699-5p, hsa-miR-3128, hsa-miR-4308, hsa-miR-8073, hsa-miR-3115, hsa-miR-378b, hsa-miR-5007-3p, hsa-miR-508-3p, hsa-miR-4662a-3p, hsa-miR-3929, hsa-miR-4804-5p, hsa-miR-3166, hsa-miR-6797-3p, hsa-miR-8069, hsa-miR-6074, hsa-miR-5587-3p, hsa-miR-605-5p, hsa-miR-5189-5p, hsa-miR-548q, hsa-miR-892b, hsa-miR-4260,
hsa-miR-4322, hsa-miR-4465, hsa-miR-6132, hsa-miR-122b-3p, hsa-miR-744-5p, hsa-miR-4723-3p, hsa-miR-187-3p, hsa-miR-4727-3p, hsa-miR-6734-3p, hsa-miR-136-5p, hsa-miR-5003-3p, hsa-miR-4632-5p, hsa-miR-4663, hsa-miR-432-5p, hsa-miR-766-3p, hsa-miR-4800-3p, hsa-miR-4687-5p, hsa-miR-520f-5p, hsa-miR-449b-5p, hsa-miR-4443, hsa-miR-4795-5p, hsa-miR-1185-2-3p, hsa-miR-564, hsa-miR-548as-3p, hsa-miR-3180-3p,
hsa-miR-195-3p, hsa-miR-6818-3p, hsa-miR-519d-5p, hsa-miR-510-3p, hsa-miR-3170, hsa-miR-511-3p, hsa-let-7a-5p, hsa-miR-181b-5p, hsa-miR-625-3p, hsa-miR-3140-5p, hsa-miR-3619-5p, hsa-miR-3157-5p, hsa-miR-4430, hsa-miR-100-3p, hsa-miR-7849-3p, hsa-miR-6825-5p, hsa-miR-4517, hsa-miR-181a-2-3p, hsa-miR-3191-5p, hsa-miR-4736, hsa-miR-548o-3p, hsa-miR-6888-3p, hsa-miR-520c-3p, hsa-miR-1343-3p, hsa-miR-1468-3p,
hsa-miR-7111-5p, hsa-miR-3143, hsa-miR-1233-5p, hsa-miR-202-3p, hsa-miR-5006-5p, hsa-let-7e-5p, hsa-miR-4760-3p, hsa-miR-3920, hsa-miR-548am-5p, hsa-miR-9-3p, hsa-miR-1285-3p, hsa-miR-4709-5p, hsa-miR-4762-5p, hsa-miR-106a-3p, hsa-miR-4436b-3p, hsa-miR-6837-5p, hsa-miR-491-5p, hsa-miR-6851-3p, hsa-miR-34b-3p, hsa-miR-6765-3p, hsa-miR-4531, hsa-miR-6502-5p, hsa-miR-154-5p, hsa-miR-216a-3p, hsa-miR-6794-5p,
hsa-miR-5787, hsa-miR-6889-3p, hsa-miR-1267, hsa-miR-8064, hsa-miR-20b-3p, hsa-miR-5009-3p, hsa-miR-4733-3p, hsa-miR-3160-3p, hsa-miR-3132, hsa-miR-7113-5p, hsa-miR-4802-5p, hsa-miR-152-3p, hsa-miR-4665-5p, hsa-miR-1251-5p, hsa-miR-1261, hsa-miR-3131, hsa-miR-6165, hsa-miR-203a-3p, hsa-miR-647, hsa-miR-616-5p, hsa-miR-4803, hsa-miR-26b-5p, hsa-miR-518d-5p, hsa-miR-339-3p, hsa-miR-6748-5p
